Organism: Homo sapiens
Source: DSigDB
Evidence: text mining of abstracts

Genes named with it (1):
- TMPRSS11D (transmembrane serine protease 11D): PMID 23959303, 23755309, 23807762, 20687080, 21057057, 20961469

Compound: Lomodine
